# HNT34-haematopoietic and lymphoid tissue

Organism: Homo sapiens
Source: Enrichr library Achilles fitness
Set type: genes whose shRNA knockdown changes the fitness of a cancer cell line more than in other lines
Resource: http://www.broadinstitute.org/achilles

Fitness increased (130):
- ABCC13 (ATP binding cassette subfamily C member 13 (pseudogene))
- ABL2 (ABL proto-oncogene 2, non-receptor tyrosine kinase)
- ABLIM3 (actin binding LIM protein family member 3)
- ACCS (1-aminocyclopropane-1-carboxylate synthase homolog (inactive))
- ACTR2 (actin related protein 2)
- AGBL3 (AGBL carboxypeptidase 3)
- ANK1 (ankyrin 1)
- ANTXR1 (ANTXR cell adhesion molecule 1)
- AP1S3 (adaptor related protein complex 1 subunit sigma 3)
- ARHGAP39 (Rho GTPase activating protein 39)
- BMPR2 (bone morphogenetic protein receptor type 2)
- CACNA1F (calcium voltage-gated channel subunit alpha1 F)
- CALCR (calcitonin receptor)
- CBR3 (carbonyl reductase 3)
- CD207 (CD207 molecule)
- CD84 (CD84 molecule)
- CHGA (chromogranin A)
- CIB3 (calcium and integrin binding family member 3)
- CLNS1A (chloride nucleotide-sensitive channel 1A)
- COPE (coat protein complex I subunit epsilon)
- COPS5 (COP9 signalosome subunit 5)
- CRX (cone-rod homeobox)
- CSF2RA (colony stimulating factor 2 receptor subunit alpha)
- CXCL2 (C-X-C motif chemokine ligand 2)
- CYP2C9 (cytochrome P450 family 2 subfamily C member 9)
- DARS1 (aspartyl-tRNA synthetase 1)
- DDX19B (DEAD-box helicase 19B)
- DDX51 (DEAD-box helicase 51)
- DHPS (deoxyhypusine synthase)
- EIF2S2 (eukaryotic translation initiation factor 2 subunit beta)
- EIF3E (eukaryotic translation initiation factor 3 subunit E)
- ENC1 (ectodermal-neural cortex 1)
- EP300 (EP300 lysine acetyltransferase)
- EPS15L1 (epidermal growth factor receptor pathway substrate 15 like 1)
- EPX (eosinophil peroxidase)
- ERCC6 (ERCC excision repair 6, chromatin remodeling factor)
- EZR (ezrin)
- FAM120A (family with sequence similarity 120 member A)
- FGFR1 (fibroblast growth factor receptor 1)
- FZD9 (frizzled class receptor 9)
- GLYCTK (glycerate kinase)
- GNB1L (G protein subunit beta 1 like)
- HAUS1 (HAUS augmin like complex subunit 1)
- HEMK1 (HemK methyltransferase 1, mitochondrial release factors N(5)-glutamine)
- HNRNPA1 (heterogeneous nuclear ribonucleoprotein A1)
- HNRNPA1L2 (heterogeneous nuclear ribonucleoprotein A1 like 2)
- HNRNPA1P10 (heterogeneous nuclear ribonucleoprotein A1 pseudogene 10)
- HNRNPM (heterogeneous nuclear ribonucleoprotein M)
- HSD17B12 (hydroxysteroid 17-beta dehydrogenase 12)
- HSDL2 (hydroxysteroid dehydrogenase like 2)
- HSP90B1 (heat shock protein 90 beta family member 1)
- ITGA4 (integrin subunit alpha 4)
- ITGB4 (integrin subunit beta 4)
- KLK1 (kallikrein 1)
- LARGE1 (LARGE xylosyl- and glucuronyltransferase 1)
- LSM2 (LSM2 homolog, U6 small nuclear RNA and mRNA degradation associated)
- LY75 (lymphocyte antigen 75)
- MBD1 (methyl-CpG binding domain protein 1)
- MED28 (mediator complex subunit 28)
- MTREX (Mtr4 exosome RNA helicase)
- MYO18A (myosin XVIIIA)
- NDC1 (NDC1 transmembrane nucleoporin)
- NPTN (neuroplastin)
- NT5C3A (5'-nucleotidase, cytosolic IIIA)
- NUP54 (nucleoporin 54)
- NUP58 (nucleoporin 58)
- NUP93 (nucleoporin 93)
- OR2T1 (olfactory receptor family 2 subfamily T member 1)
- OR52L1 (olfactory receptor family 52 subfamily L member 1)
- OR56B1 (olfactory receptor family 56 subfamily B member 1)
- OR8A1 (olfactory receptor family 8 subfamily A member 1)
- OXSM (3-oxoacyl-ACP synthase, mitochondrial)
- PAFAH1B1 (platelet activating factor acetylhydrolase 1b regulatory subunit 1)
- PAQR6 (progestin and adipoQ receptor family member 6)
- PFN1 (profilin 1)
- PHF11 (PHD finger protein 11)
- PLSCR4 (phospholipid scramblase 4)
- PLXNA4 (plexin A4)
- PNPLA6 (patatin like domain 6, lysophospholipase)
- POLE2 (DNA polymerase epsilon 2, accessory subunit)
- POLR2E (RNA polymerase II, I and III subunit E)
- POP1 (POP1 ribonuclease P/MRP subunit)
- PRG3 (proteoglycan 3, pro eosinophil major basic protein 2)
- PRSS12 (serine protease 12)
- PUF60 (poly(U) binding splicing factor 60)
- PVR (PVR cell adhesion molecule)
- PXMP4 (peroxisomal membrane protein 4)
- RACGAP1 (Rac GTPase activating protein 1)
- RASL11B (RAS like family 11 member B)
- RBM10 (RNA binding motif protein 10)
- RBM22 (RNA binding motif protein 22)
- RFC1 (replication factor C subunit 1)
- RHOT2 (ras homolog family member T2)
- RNF39 (ring finger protein 39)
- RPL22 (ribosomal protein L22)
- RPL23AP64 (ribosomal protein L23a pseudogene 64)
- RPP25 (ribonuclease P/MRP subunit p25)
- SDS (serine dehydratase)
- SEMA6A (semaphorin 6A)
- SFTPB (surfactant protein B)
- SGCB (sarcoglycan beta)
- SGCE (sarcoglycan epsilon)
- SLC22A12 (solute carrier family 22 member 12)
- SMU1 (SMU1 DNA replication regulator and spliceosomal factor)
- SNRPC (small nuclear ribonucleoprotein polypeptide C)
- SOD1 (superoxide dismutase 1)
- SPOCK3 (SPARC (osteonectin), cwcv and kazal like domains proteoglycan 3)
- SRP9 (signal recognition particle 9)
- SSB (small RNA binding exonuclease protection factor La)
- STK3 (serine/threonine kinase 3)
- STX6 (syntaxin 6)
- SULT4A1 (sulfotransferase family 4A member 1)
- SYCP2L (synaptonemal complex protein 2 like)
- SYT9 (synaptotagmin 9)
- TBL3 (transducin beta like 3)
- TCN2 (transcobalamin 2)
- THBS1 (thrombospondin 1)
- TMPRSS11B (transmembrane serine protease 11B)
- TNPO3 (transportin 3)
- TP53 (tumor protein p53)
- TRMT9B (tRNA methyltransferase 9B (putative))
- USP49 (ubiquitin specific peptidase 49)
- USPL1 (ubiquitin specific peptidase like 1)
- UTP4 (UTP4 small subunit processome component)
- WDR11 (WD repeat domain 11)
- ZHX2 (zinc fingers and homeoboxes 2)
- ZNF41 (zinc finger protein 41)
- ZNF439 (zinc finger protein 439)
- ZNF440 (zinc finger protein 440)
- ZNF585A (zinc finger protein 585A)

Fitness decreased (134):
BCR, KIR2DS4, RAB11FIP3, STK17B, FBH1, STX19, ANXA4, RAB5B, ADAMTS1, DLG4, PLK2, TMPRSS13, SPSB1, PPP4R1, RPL36A-HNRNPH2, PSIP1, ATP6V1D, PLSCR3, CARM1, EOMES, TRIM24, SOX4, FRAT1, HSPA2, ZMIZ1,
IL12RB1, S100A4, GPR83, PRICKLE1, RNF181, CNOT7, HNRNPH2, SHLD2, XCL2, RNASE4, SLC30A7, HTR1D, LPAR4, TIPRL, RHAG, U2SURP, MXD4, SYT10, THADA, IL6R, DNM1P46, LILRA4, METTL14, CDK19, OTUD7B,
PRDM10, HMGN1, TNP1, PHOX2A, ZNF497, PTPN1, ZNF32, CISH, INMT, AFP, KLK4, SLC37A1, SLC6A16, GPR135, SOS1, RABEP1, ABCB7, MXI1, ZFR, STK17A, KRTAP23-1, BARHL1, PLPP1, SGPP2, ABL1,
NAAA, RNF145, MYL7, GTF2I, GABRB3, ANP32B, MDM4, ANAPC2, EFEMP2, API5, PDCD1, CRACR2A, ZMYND11, PCDHGA5, MYB, RAB36, XCL1, CSE1L, RPS12, SNAPC2, HNF4G, OPN1LW, PDK2, FN3K, MAP7D1,
PTGFR, RSAD1, MS4A8, TMEM256-PLSCR3, PLPP4, TSC22D3, SHLD2P3, ZFP36L2, LTB4R, AGAP3, CBLL2, CBFB, SHLD2P1, PRKAR1A, MAB21L2, UBR5, FGD4, ZNF500, SNX29, TRIM23, IL16, ZNF610, MGAT2, TFAP4, PBX2,
CRYBB2, HLX, ZNF707, ELP3, ZNF560, CALML5, ADGRE5, DHX30, BCL2L1
